# MutSbeta complex

Organism: Dictyostelium discoideum
Source: Gene Ontology annotations
Aspect: cellular component
Evidence codes: ISS sequence or structural similarity

A heterodimer involved in binding to and correcting insertion/deletion mutations. In human the complex consists of two subunits, MSH2 and MSH3.

Genes annotated directly (2):
- msh3 (DNA mismatch repair protein): part of, ISS
- msh2 (DNA mismatch repair protein): part of, ISS

Identifier: GO:0032302
Synonyms: MSH2/MSH3 complex
Parent terms: is a mismatch repair complex; is a nuclear protein-containing complex
